Organism: Homo sapiens
Source: Harmonizome dataset GeneRIF Biological Term Annotations
Set type: biological term
Association: gene-biological term associations from literature-supported statements describing functions of genes
Measurement: association by literature curation

Genes (21):
- ACTA2 (actin alpha 2, smooth muscle)
- CHGA (chromogranin A)
- DYNC1I1 (dynein cytoplasmic 1 intermediate chain 1)
- GDNF (glial cell derived neurotrophic factor)
- GFRA1 (GDNF family receptor alpha 1)
- KCNJ9 (potassium inwardly rectifying channel subfamily J member 9)
- KIT (KIT proto-oncogene, receptor tyrosine kinase)
- KLRD1 (killer cell lectin like receptor D1)
- MAG (myelin associated glycoprotein)
- NCAM1 (neural cell adhesion molecule 1)
- NEUROD1 (neuronal differentiation 1)
- NTRK2 (neurotrophic receptor tyrosine kinase 2)
- PDGFRA (platelet derived growth factor receptor alpha)
- PKD2 (polycystin 2, transient receptor potential cation channel)
- RUNX1 (RUNX family transcription factor 1)
- SHC1 (SHC adaptor protein 1)
- ST8SIA2 (ST8 alpha-N-acetyl-neuraminide alpha-2,8-sialyltransferase 2)
- ST8SIA4 (ST8 alpha-N-acetyl-neuraminide alpha-2,8-sialyltransferase 4)
- SYP (synaptophysin)
- TGFB1 (transforming growth factor beta 1)
- UCHL1 (ubiquitin C-terminal hydrolase L1)

Gene list: ncam
